# Sox10 (SRY (sex determining region Y)-box 10)

Organism: Mus musculus
Source: TransmiR v3, literature

Activated microRNAs (4):
- mmu-mir-204: Neuro2a, EMSA, Luciferase reporter assay; PMID 32176386
- mmu-mir-29a: HT-22, ChIP, Luciferase reporter assay; PMID 36919939
- mmu-mir-424: mammary glands, ChIP; PMID 33082503
- mmu-mir-503: mammary glands, ChIP; PMID 33082503
